Organism: Schizosaccharomyces pombe
Source: PomBase single-locus phenotype annotations

Genes whose perturbation gives this phenotype (2):
- clr4 (histone lysine H3-K9 methyltransferase (Suv39) Clr4): clr4delta (deletion, Other) PMID:33378674
- dcr1 (dicer): dcr1delta (deletion, Other) PMID:33378674; dcr1delta (deletion, Chromatin immunoprecipitation experiment) PMID:25774602

Phenotype: increased histone exchange at pericentric heterochromatin
A cellular process phenotype observed in the vegetative growth phase of the life cycle in which histone exchange occurs to a greater extent than normal in regions of pericentric heterochromatin. Histone exchange is replacement, within chromatin, of resident histones or histone subunits with alternative, sometimes variant, histones or subunits.
Identifier: FYPO:0004761
Synonyms: increased histone exchange at pericentric heterochromatin during vegetative growth
Parent terms: is a abnormal chromatin remodeling; is a increased protein exchange at pericentric heterochromatin; is a abnormal histone exchange
